cefaloridine
Homo sapiens, Probes & Drugs

Targets (6):
- PTGS1 (prostaglandin-endoperoxide synthase 1): biochemical pActivity 4.79
- SLC22A6 (solute carrier family 22 member 6): cellular pActivity 6.13
- SLC15A2 (solute carrier family 15 member 2): cellular pActivity 5.07
- NR1I2 (nuclear receptor subfamily 1 group I member 2): biochemical pActivity 5.5
- SLC22A8 (solute carrier family 22 member 8): cellular pActivity 5.61
- SLC22A11 (solute carrier family 22 member 11): cellular pActivity 5.44
